# dolichyl-phosphate-mannose-protein mannosyltransferase activity

Organism: Aspergillus nidulans FGSC A4
Source: Gene Ontology annotations
Aspect: molecular function
Evidence codes: IBA biological aspect of ancestor; IEA electronic annotation; IMP mutant phenotype; ISS sequence or structural similarity

Catalysis of the reaction: dolichyl phosphate D-mannose + protein = dolichyl phosphate + O-D-mannosylprotein.

Genes annotated directly (3):
- pmt1 (dolichyl-phosphate-mannose-protein mannosyltransferase pmtB): enables, IBA; IEA
- pmt2 (dolichyl-phosphate-mannose-protein mannosyltransferase pmtA): enables, IMP PMID:15184583; IBA; IEA; ISS PMID:19666781
- pmt4 (dolichyl-phosphate-mannose-protein mannosyltransferase): enables, IMP PMID:19648468; IBA; IEA; ISS PMID:19666781

Identifier: GO:0004169
Synonyms: dolichyl-phosphate-mannose-protein O-mannosyltransferase activity; protein O-mannosyltransferase activity
Parent terms: is a mannosyltransferase activity; is a catalytic activity, acting on a protein
